# PMC6547541-13059 2019 1713 MOESM2 ESM.xlsx-Betw DN-Unnamed 73

Organism: Homo sapiens
Source: Enrichr library Rummagene signatures
Set type: gene sets mined from supplementary tables of open-access papers
Resource: https://rummagene.com/

Labelled down (37):
- PSMD2 (proteasome 26S subunit ubiquitin receptor, non-ATPase 2)
- TMEM203 (transmembrane protein 203)
- ZC3H12A (zinc finger CCCH-type containing 12A)
- SOD2 (superoxide dismutase 2)
- XRCC6 (X-ray repair cross complementing 6)
- SCRT2 (scratch family transcriptional repressor 2)
- SKP1 (S-phase kinase associated protein 1)
- PSMD3 (proteasome 26S subunit, non-ATPase 3)
- SMAD6 (SMAD family member 6)
- MYBBP1A (MYB binding protein 1a)
- YAP1 (Yes1 associated transcriptional regulator)
- TCIRG1 (T cell immune regulator 1, ATPase H+ transporting V0 subunit a3)
- TRADD (TNFRSF1A associated via death domain)
- TRPV4 (transient receptor potential cation channel subfamily V member 4)
- SLC4A2 (solute carrier family 4 member 2)
- SMARCA4 (SWI/SNF related BAF chromatin remodeling complex subunit ATPase 4)
- SMARCB1 (SWI/SNF related BAF chromatin remodeling complex subunit B1)
- SNCA (synuclein alpha)
- TGIF1 (TGFB induced factor homeobox 1)
- ZNF593 (zinc finger protein 593)
- MICAL2 (microtubule associated monooxygenase, calponin and LIM domain containing 2)
- SNRPN (small nuclear ribonucleoprotein polypeptide N)
- NR1H2 (nuclear receptor subfamily 1 group H member 2)
- SNURF (SNRPN upstream open reading frame)
- NOSTRIN (nitric oxide synthase trafficking)
- SMARCD1 (SWI/SNF related BAF chromatin remodeling complex subunit D1)
- NUCLEOLIN (nucleolin multifunctional protein)
- TAPBP (TAP binding protein)
- TANK (TRAF family member associated NFKB activator)
- SREBF2 (sterol regulatory element binding transcription factor 2)
- ZNF207 (zinc finger protein 207)
- RHOG (ras homolog family member G)
- SAV1 (salvador family WW domain containing protein 1)
- MYO1C (myosin IC)
- PRKAR1A (protein kinase cAMP-dependent type I regulatory subunit alpha)
- SMAD1 (SMAD family member 1)
- ZBTB7A (zinc finger and BTB domain containing 7A)

Study: PMC6547541
